Compound: 9,10-Phenanthrenequinone
Species: Homo sapiens
Database: DSigDB
Evidence: ChEMBL activity

Targets (13):
- MAPT (microtubule associated protein tau): Potency 3162.3 nM
- S1PR4 (sphingosine-1-phosphate receptor 4): IC50 2029.0 nM
- GALK1 (galactokinase 1): Potency 1881.8 nM
- NPSR1 (neuropeptide S receptor 1): Potency 3162.3 nM
- S1PR1 (sphingosine-1-phosphate receptor 1): IC50 5020.0 nM
- PPARG (peroxisome proliferator activated receptor gamma): IC50 1839.0 nM
- GAPDH (glyceraldehyde-3-phosphate dehydrogenase): Potency 1122.0 nM
- NFE2L2 (NFE2 like bZIP transcription factor 2): Potency 18356.4 nM
- ATG4B (autophagy related 4B cysteine peptidase): IC50 1250.0 nM
- TERT (telomerase reverse transcriptase)
- NCOR2 (nuclear receptor corepressor 2): IC50 1839.0 nM
- BLM (BLM RecQ like helicase): Potency 19952.6 nM
- ATAD5 (ATPase family AAA domain containing 5): Potency 7307.8 nM
